LINC01887
Homo sapiens, Enrichr library lncHUB lncRNA Co-Expression

Set type: genes whose expression correlates most with the named gene across public RNA-seq samples
Resource: https://amp.pharm.mssm.edu/lnchub/

Genes (100):
TNFRSF13C, GRAP, HCLS1, CAMP, TRIM42, CD79A, CD72, IL4I1, SPATC1, COMMD1, KLHL6, VPREB3, PSMA8, IRF8, CD19, MOB3C, POU2AF1, HCST, DTX1, BACH2, SAMSN1, CCDC195, MEF2B, WAS, GTSF1L,
TNFRSF17, HMHB1, SMIM18, PRDM15, LTA, ST20, LAT2, PTGIR, CORO1A, CD83, TIGIT, EAF2, CCL17, IL2RA, FAM194C, CD180, LIMD2, CORO1B, NLRP11, BATF, LSM8, SASH3, LTB, CD40, IL21R,
CD27, LPXN, SH2B2, MAP4K1, IL4, STAG3, SPMIP7, PRPSAP2, CXCR5, IFNW1, DNAJC5B, OR8H3, PTPRCAP, GRAPL, FCER2, BLK, PTTG2, IL23R, IL4R, MS4A1, BORCS8-MEF2B, IL21, GPR18, AICDA, CD79B,
BCL2A1, RFTN1, PLA2G2D, GCSAM, IL40, ZCCHC7, CSK, NECAP2, PAX5, FCRL3, SIT1, SEPTIN1, SNX11, RELB, CNR2, CD80, RHOH, KRTAP19-8, ELL3, NT5DC4, NCF1, RNGTT, SP140, SHISAL2A, SHLD1
